# Fhl2 (four and a half LIM domains 2)

Organism: Mus musculus
Source: TFLink, small-scale evidence

Targets (1):
- Fos (Fos proto-oncogene, AP-1 transcription factor subunit): inferred by curator [TRRUST]; PMID 29087512, 12694872
